# perimembraneous ventricular septal defect

Organism: Mus musculus
Source: Mouse Genome Informatics, Mammalian Phenotype annotations of single-gene genotypes

abnormal communications between the two lower chambers of the heart, occurring in the membranous septum with defects in the adjacent muscular portion of the septum; it is generally located in the LV outflow tract just below the aortic valve, associated with pouches or aneurysms of the septal leaflet of the tricuspid valve, which may partially or completely close the defect; an LV-to-RA shunt may also be associated with this defect

Genes whose perturbation gives this phenotype (106):
- Ackr3 (atypical chemokine receptor 3): Ackr3<tm1.1Twb>/Ackr3<tm1.1Twb> PMID:21246655
- Actn2 (actinin alpha 2): Actn2<em1Kage>/Actn2<em1Kage> PMID:36899856
- Actn4 (actinin alpha 4): Actn4<tm1a(EUCOMM)Wtsi>/Actn4<tm1a(EUCOMM)Wtsi>
- Adam19 (ADAM metallopeptidase domain 19): Adam19<Gt(Betageo)1Bbl>/Adam19<Gt(Betageo)1Bbl> PMID:14673146; Adam19<tm1Asf>/Adam19<tm1Asf> PMID:14975714
- Adamts3 (ADAM metallopeptidase with thrombospondin type 1 motif 3): Adamts3<tm1b(KOMP)Wtsi>/Adamts3<tm1b(KOMP)Wtsi>
- Adamts6 (ADAM metallopeptidase with thrombospondin type 1 motif 6): Adamts6<b2b1879.1Clo>/Adamts6<b2b1879.1Clo>; Adamts6<b2b2029Clo>/Adamts6<b2b2029Clo>; Adamts6<b2b2228Clo>/Adamts6<b2b2228Clo>; 5 more
- Adcy9 (adenylate cyclase 9): Adcy9<tm1b(EUCOMM)Wtsi>/Adcy9<tm1b(EUCOMM)Wtsi>
- Anks6 (ankyrin repeat and sterile alpha motif domain containing 6): Anks6<b2b1801.1Clo>/Anks6<b2b1801.1Clo>; Anks6<tm1b(KOMP)Wtsi>/Anks6<tm1b(KOMP)Wtsi>
- Ap2b1 (adaptor-related protein complex 2, beta 1 subunit): Ap2b1<b2b2321Clo>/Ap2b1<b2b2321Clo>
- Atg16l1 (autophagy related 16 like 1): Atg16l1<tm1a(EUCOMM)Wtsi>/Atg16l1<tm1a(EUCOMM)Wtsi>
- Atp11a (ATPase, class VI, type 11A): Atp11a<tm1a(KOMP)Wtsi>/Atp11a<tm1a(KOMP)Wtsi>
- b2b1200Clo: b2b1200Clo/b2b1200Clo
- b2b145Clo: b2b145Clo/b2b145Clo
- b2b1511.1Clo: b2b1511.1Clo/b2b1511.1Clo
- b2b1511Clo: b2b1511Clo/b2b1511Clo
- b2b1519Clo: b2b1519Clo/b2b1519Clo
- b2b1801Clo: b2b1801Clo/b2b1801Clo
- b2b191Clo: b2b191Clo/b2b191Clo
- b2b2025Clo: b2b2025Clo/b2b2025Clo
- b2b2187Clo: b2b2187Clo/b2b2187Clo
- b2b251Clo: b2b251Clo/b2b251Clo
- b2b2815Clo: b2b2815Clo/b2b2815Clo
- b2b811.2Clo: b2b811.2Clo/b2b811.2Clo
- b2b827Clo: b2b827Clo/b2b827Clo
- B9d2 (B9 protein domain 2): B9d2<tm1a(EUCOMM)Wtsi>/B9d2<tm1a(EUCOMM)Wtsi>
- Bmp4 (bone morphogenetic protein 4): Bmp4<tm2Blh>/Bmp4<+> PMID:16624858; Bmp4<tm1.1Jlch>/Bmp4<tm2Blh> PMID:16624858
- Brd2 (bromodomain containing 2): Brd2<em1(IMPC)Wtsi>/Brd2<em1(IMPC)Wtsi>
- Cbx6 (chromobox 6): Cbx6<tm1a(EUCOMM)Wtsi>/Cbx6<tm1a(EUCOMM)Wtsi>
- Ccdc39 (coiled-coil domain containing 39): Ccdc39<b2b2025.1Clo>/Ccdc39<b2b2025.1Clo>
- Cert1 (ceramide transporter 1): Cert1<tm1a(KOMP)Wtsi>/Cert1<tm1a(KOMP)Wtsi>
- Cfap53 (cilia and flagella associated protein 53): Cfap53<em1(IMPC)Wtsi>/Cfap53<em1(IMPC)Wtsi>
- Chtop (chromatin target of PRMT1): Chtop<tm1a(EUCOMM)Wtsi>/Chtop<tm1a(EUCOMM)Wtsi>
- Cirsr (corepressor of RBPJ and splicing regulator): Cir1<tm3a(KOMP)Wtsi>/Cir1<tm3a(KOMP)Wtsi>
- Crebbp (CREB binding protein): Crebbp<Gt(U-San)112Imeg>/Crebbp<+> PMID:9949198
- Crim1 (cysteine rich transmembrane BMP regulator 1): Crim1<em1(IMPC)Wtsi>/Crim1<em1(IMPC)Wtsi>
- Cxcl12 (C-X-C motif chemokine ligand 12): Cxcl12<tm1Tng>/Cxcl12<tm1Tng> PMID:8757135
- Cxcr4 (C-X-C motif chemokine receptor 4): Cxcr4<tm1Tng>/Cxcr4<tm1Tng> PMID:9634237; Cxcr4<b2b220Clo>/Cxcr4<b2b220Clo>
- Daw1 (dynein assembly factor with WDR repeat domains 1): Daw1<b2b1116Clo>/Daw1<b2b1116Clo>
- Dctn5 (dynactin 5): Dctn5<b2b315Clo>/Dctn5<b2b315Clo>
- Dhx35 (DEAH-box helicase 35): Dhx35<tm1b(EUCOMM)Wtsi>/Dhx35<tm1b(EUCOMM)Wtsi>
- Dnaaf4 (dynein axonemal assembly factor 4): b2b811Clo/b2b811Clo
- Dnm2 (dynamin 2): Dnm2<b2b2159Clo>/Dnm2<b2b2159Clo>
- Ece1 (endothelin converting enzyme 1): Ece1<tm1Reh>/Ece1<tm1Reh> PMID:10811845
- Ednra (endothelin receptor type A): Ednra<tm1Ywa>/Ednra<tm1Ywa> PMID:9449664
- Ehbp1l1 (EH domain binding protein 1-like 1): Ehbp1l1<tm1a(EUCOMM)Wtsi>/Ehbp1l1<tm1a(EUCOMM)Wtsi>
- Ep300 (E1A binding protein p300): Ep300<tm1Reck>/Ep300<+> PMID:14517255
- Ephb4 (Eph receptor B4): Ephb4<b2b2412Clo>/Ephb4<b2b2412Clo>
- Fbln1 (fibulin 1): Fbln1<Gt(XST011)Byg>/Fbln1<Gt(XST011)Byg> PMID:18538758
- Fgf15 (fibroblast growth factor 15): Fgf15<tm1Sms>/Fgf15<tm1Sms> PMID:15789410; Fgf15<tm1Sms>/Fgf15<+> PMID:15789410
- Fgfr2 (fibroblast growth factor receptor 2): Fgfr2<tm3Dsn>/Fgfr2<tm3Dsn> PMID:16687131
- Fgfrl1 (fibroblast growth factor receptor-like 1): Fgfrl1<tm1.1Ptew>/Fgfrl1<tm1.1Ptew> PMID:19383940
- Fras1 (Fraser extracellular matrix complex subunit 1): Fras1<b2b3323Clo>/Fras1<b2b3323Clo>
- Gas2l2 (growth arrest-specific 2 like 2): Gas2l2<tm1a(KOMP)Wtsi>/Gas2l2<tm1a(KOMP)Wtsi>
- Gbx2 (gastrulation brain homeobox 2): Gbx2<tm1.1Mrt>/Gbx2<tm1.1Mrt> PMID:15996652
- Gpc3 (glypican 3): Gpc3<tm1Snd>/Y PMID:19733558
- H13 (histocompatibility 13): H13<tm1b(KOMP)Wtsi>/H13<tm1b(KOMP)Wtsi>
- Hectd1 (HECT domain E3 ubiquitin protein ligase 1): Hectd1<b2b327Clo>/Hectd1<b2b327Clo>
- Hey2 (hairy/enhancer-of-split related with YRPW motif 2): Hey2<tm1Mtc>/Hey2<tm1Mtc> PMID:12454287; Hey2<tm1Uts>/Hey2<tm1Uts> PMID:12372254; Hey2<tm1Gess>/Hey2<tm1Gess> PMID:15389319; 2 more
- Kctd15 (potassium channel tetramerisation domain containing 15): Kctd15<tm1b(EUCOMM)Wtsi>/Kctd15<tm1b(EUCOMM)Wtsi> PMID:38113115
- Kdm1a (lysine (K)-specific demethylase 1A): Kdm1a<tm1.1Tche>/Kdm1a<tm1.1Tche> PMID:23637775
- Lrp2 (low density lipoprotein receptor-related protein 2): Lrp2<b2b2671Clo>/Lrp2<b2b2671Clo>
- Ltap1 (lipid transport auxiliary protein 1): 4933434E20Rik<tm1a(EUCOMM)Wtsi>/4933434E20Rik<tm1a(EUCOMM)Wtsi>
- Ltbp1 (latent transforming growth factor beta binding protein 1): Ltbp1<tm1Veto>/Ltbp1<tm1Veto> PMID:17804598; Ltbp1<tm2Veto>/Ltbp1<tm2Veto> PMID:17804598
- Matr3 (matrin 3): Matr3<Gt(RRR075)Byg>/Matr3<+> PMID:25574029
- Morc2a (microrchidia 2A): Morc2a<em1(IMPC)Wtsi>/Morc2a<em1(IMPC)Wtsi>
- Mrtfb (myocardin related transcription factor B): Mrtfb<tm1Eno>/Mrtfb<tm1Eno> PMID:16204380
- Myh10 (myosin, heavy polypeptide 10, non-muscle): Myh10<tm2Rsad>/Myh10<tm2Rsad> PMID:9356462
- Nkx2-5 (NK2 homeobox 5): Nkx2-5<tm1.1Hkas>/Nkx2-5<+> PMID:25028484; Nkx2-5<tm1.1Krc>/Nkx2-5<+> PMID:25028484
- Npat (nuclear protein in the AT region): Npat<tm1b(EUCOMM)Wtsi>/Npat<tm1b(EUCOMM)Wtsi>
- Nsd2 (nuclear receptor binding SET domain protein 2): Nsd2<tm1Ykan>/Nsd2<tm1Ykan> PMID:19483677
- Ntf3 (neurotrophin 3): Ntf3<tm1Par>/Ntf3<tm1Par> PMID:8841198
- Nxn (nucleoredoxin): Nxn<tm1b(EUCOMM)Wtsi>/Nxn<tm1b(EUCOMM)Wtsi>
- Odad2 (outer dynein arm docking complex subunit 2): Odad2<b2b643Clo>/Odad2<b2b643Clo> PMID:23849778
- Pdgfrb (platelet derived growth factor receptor, beta polypeptide): Pdgfrb<b2b2903Clo>/Pdgfrb<b2b2903Clo>
- Pds5a (PDS5 cohesin associated factor A): Pds5a<Gt(RRM243)Byg>/Pds5a<Gt(RRM243)Byg> PMID:19412548
- Pds5b (PDS5 cohesin associated factor B): Pds5b<tm1Jmi>/Pds5b<tm1Jmi> PMID:17652350
- Prickle1 (prickle planar cell polarity protein 1): Prickle1<b2b019Clo>/Prickle1<b2b019Clo>
- Prrc2b (proline-rich coiled-coil 2B): Prrc2b<tm1a(EUCOMM)Wtsi>/Prrc2b<tm1a(EUCOMM)Wtsi>
- Psph (phosphoserine phosphatase): Psph<tm1a(EUCOMM)Hmgu>/Psph<tm1a(EUCOMM)Hmgu>
- Qrich1 (glutamine-rich 1): Qrich1<b2b2404Clo>/Qrich1<b2b2404Clo>
- Rere (arginine glutamic acid dipeptide (RE) repeats): Rere<eyes3>/Rere<om> PMID:23451234
- Robo1 (roundabout guidance receptor 1): Robo1<b2b872Clo>/Robo1<b2b872Clo> PMID:28592524; Robo1<tm1Wian>/Robo1<tm1Wian> PMID:28592524
- Ror2 (receptor tyrosine kinase-like orphan receptor 2): Ror2<tm1Ymi>/Ror2<tm1Ymi> PMID:10651906
- Rpgrip1l (Rpgrip1-like): Rpgrip1l<tm1Urt>/Rpgrip1l<tm1Urt> PMID:23469020; Rpgrip1l<tm1a(EUCOMM)Wtsi>/Rpgrip1l<tm1a(EUCOMM)Wtsi>
- Sema3c (sema domain, immunoglobulin domain (Ig), short basic domain, secreted, (semaphorin) 3C): Sema3c<tm1.1Jra>/Sema3c<tm1.1Jra> PMID:11688556
- Setd5 (SET domain containing 5): Setd5<tm1a(EUCOMM)Wtsi>/Setd5<+>
- Sh3pxd2a (SH3 and PX domains 2A): Sh3pxd2a<tm1b(EUCOMM)Wtsi>/Sh3pxd2a<tm1b(EUCOMM)Wtsi>
- Shroom3 (shroom family member 3): Shroom3<Gt(ROSA53)Sor>/Shroom3<Gt(ROSA53)Sor> PMID:32511952
- Slit2 (slit guidance ligand 2): Slit2<b2b1200.1Clo>/Slit2<b2b1200.1Clo>
- Smad6 (SMAD family member 6): Smad6<b2b390Clo>/Smad6<b2b390Clo>
- Smarca4 (SWI/SNF related, matrix associated, actin dependent regulator of chromatin, subfamily a, member 4): Smarca4<b2b692Clo>/Smarca4<b2b692Clo>
- Smg9 (SMG9 nonsense mediated mRNA decay factor): Smg9<tm1b(EUCOMM)Wtsi>/Smg9<tm1b(EUCOMM)Wtsi>
- Sox4 (SRY (sex determining region Y)-box 4): Sox4<tm1Cle>/Sox4<tm1Cle> PMID:8614465
- Ssr2 (signal sequence receptor, beta): Ssr2<tm1b(EUCOMM)Wtsi>/Ssr2<tm1b(EUCOMM)Wtsi> PMID:29539633
- Sufu (SUFU negative regulator of hedgehog signaling): Sufu<b2b273Clo>/Sufu<b2b273Clo>
- Syt1 (synaptotagmin I): Syt1<tm1a(EUCOMM)Wtsi>/Syt1<tm1a(EUCOMM)Wtsi>
- Tbx1 (T-box 1): Tbx1<tm1Bld>/Tbx1<tm1Bld> PMID:11971873; Tbx1<tm1Bld>/Tbx1<+> PMID:34050709
- Tbx5 (T-box 5): Tbx5<tm1.1Jse>/Tbx5<+> PMID:11572777
- Tcf7l2 (transcription factor 7 like 2, T cell specific, HMG box): Tcf7l2<tm1a(EUCOMM)Wtsi>/Tcf7l2<tm1a(EUCOMM)Wtsi>
- Tgfb2 (transforming growth factor, beta 2): Tgfb2<tm1Doe>/Tgfb2<tm1Doe> PMID:11390347
- Tll1 (tolloid-like): Tll1<b2b2476Clo>/Tll1<b2b2476Clo>
- Traf6 (TNF receptor-associated factor 6): Traf6<tm2a(EUCOMM)Wtsi>/Traf6<tm2a(EUCOMM)Wtsi>
- Tulp4 (TUB like protein 4): Tulp4<tm1a(KOMP)Wtsi>/Tulp4<tm1a(KOMP)Wtsi> PMID:38115643
- Wdfy3 (WD repeat and FYVE domain containing 3): Wdfy3<Tn(pb-Act-RFP)1.1Zhu>/Wdfy3<Tn(pb-Act-RFP)1.1Zhu> PMID:30428088
- Zbtb14 (zinc finger and BTB domain containing 14): Zbtb14<b2b1982Clo>/Zbtb14<b2b1982Clo>
- Zmynd11 (zinc finger, MYND domain containing 11): Zmynd11<em1(IMPC)Wtsi>/Zmynd11<em1(IMPC)Wtsi>

Identifier: MP:0010418
Synonyms: conoventricular ventricular septal defect; high ventricular septal defect; infracristal ventricular septal defect; paramembranous ventricular septal defect; pmVSD; ventricular septal defect, membranous
Parent terms: is a abnormal interventricular septum membranous part morphology; is a ventricular septal defect
